Organism: Sus scrofa
Source: Gene Ontology annotations
Aspect: molecular function
Evidence codes: IBA biological aspect of ancestor; IEA electronic annotation

Genes annotated directly (2):
- SLBP: enables, IBA; IEA
- LOC100515533 (histone RNA hairpin-binding protein): enables, IBA

GO term: histone pre-mRNA stem-loop binding
Binding to a conserved stem-loop structure found in histone pre-mRNAs.
Identifier: GO:0071207
Parent terms: is a pre-mRNA binding
